Organism: Mus musculus
Source: UniBind robust binding sites (part 1 of 3)
Method: ChIP-seq peaks with a well-placed motif match, within 1000 bases of a transcription start site; from most of the collection's experiments

Genes with a site, most supported first (5126):
Znhit3, Krt10, Gm34047, Rdh11, Stk38, ENSMUSG00000117414, Gm4840, Klhl41, ENSMUSG00000105797, Smu1, Gm25769, Pramel11, Radil, Lncpint, Tmcc1, Fam234b, Ergic2, 4732416N19Rik, Mir344-2, Or13ae2, ENSMUSG00000094128, Gm6189, ENSMUSG00000096779, Gm37152, Gm29461,
Atp6v1g3, ENSMUSG00000102817, Uap1, Gm37748, Gm9765, Mir350, Rpl21-ps1, Gm37800, Gm48721, ENSMUSG00000111447, Ccdc162, Gm47433, ENSMUSG00000112411, 1110002J07Rik, Gm26576, ENSMUSG00000112813, Slx9, Gm16239, Tmem19, ENSMUSG00000093030, Gm4556, ENSMUSG00000069913, 4930597A21Rik, Arhgap44, Fam222b,
ENSMUSG00000085307, Gosr2, C130046K22Rik, Atxn7l1, 1700052I22Rik, ENSMUSG00000113940, Eif1ad8, Meg3, ENSMUSG00000088294, Gm7537, ENSMUSG00000105874, Phactr1, Zfp455, ENSMUSG00000114282, Smim15, Gm24998, 4933425B07Rik, Gm49319, Tnfrsf19, ENSMUSG00000115627, Mir6541, Enox1, Gm18152, ENSMUSG00000097493, Gm49420,
Lmbr1l, Gm46560, Tm4sf19, Drd3, Tbc1d23, ENSMUSG00000089814, 2410137M14Rik, Gm4707, Abhd3, 4930563E18Rik, Gm36627, ENSMUSG00000118261, Osbp, Gm27042, Mir6998, Mir2861, Mir3960, Sh2d3c, Mapkap1, Nmi, Sord, ENSMUSG00000080237, Gm37421, ENSMUSG00000103502, Gm7270,
Glrb, Tdpoz8, Dnajb4, Gm11894, Gm12702, Sync, Pramel24, Pramel31, Zfp985, Ankrd17, P2rx2, Lrcol1, Gm32996, Gm42595, Gm43068, Gm43813, Bcl7b, ENSMUSG00000081228, Lamtor4, ENSMUSG00000107035, 2010310C07Rik, Vmn1r43, Vmn1r42, Zscan4a, Zscan4c,
Zscan4-ps1, Zscan4d, Zscan4f, ENSMUSG00000109916, Zscan4-ps3, ENSMUSG00000109811, Dact3, 9330104G04Rik, ENSMUSG00000096189, ENSMUSG00000109532, Usp17lb, Or52b1, Dctn6, Gm45574, ENSMUSG00000098439, Hydin, Ddx19b, ENSMUSG00000104167, Topbp1, Shisa5, ENSMUSG00000083556, Tmsb15l, Tmsb15b1, ENSMUSG00000086727, Il18rap,
ENSMUSG00000094968, Gm34066, Gm28411, Gm37735, ENSMUSG00000100786, ENSMUSG00000094946, A530040E14Rik, Gm17181, ENSMUSG00000106377, Plekha6, Ppp1r12b, Shcbp1l, Axdnd1, ENSMUSG00000096172, Rxrg, Or10j2, Gm37516, ENSMUSG00000093791, ENSMUSG00000019865, Gm53002, Gm9824, Mir3473b, Gm26464, Pbld1, ENSMUSG00000045391,
Gm25657, Gm18391, Gm47224, Gm18510, ENSMUSG00000093245, Mir677, Gm12104, Or2t47, Spem3, Derl2, ENSMUSG00000096205, Elobl, Brca1, ENSMUSG00000080530, ENSMUSG00000097627, Pnpla8, ENSMUSG00000112795, Prpf39, Gm7986, Rbm25, Gm8385, Eif1ad7, Eif1ad15, Gm37496, Gm22981,
Gm25856, Mir882, Gm48754, ENSMUSG00000078917, Gm11368, Gm47250, Zfp708, Zfp273, Gm48113, Gm16243, 3830408C21Rik, AI197445, Tcstv2b, Tcstv1b, Tcstv2a, Tcstv4, ENSMUSG00000099966, Gm47885, ENSMUSG00000114766, ENSMUSG00000096309, Gm17155, ENSMUSG00000096383, Gm16973, Gm48931, Gm49236,
Rad1, Osr2, Tg, Gm49173, Rnd1, Cbx5, Gm35974, Gm37186, ENSMUSG00000087168, Gm16863, A230028O05Rik, ENSMUSG00000116793, Gm49662, ENSMUSG00000093134, Dppa2, Gm8881, 4930453N24Rik, ENSMUSG00000064637, Zfp943, Zfp942, ENSMUSG00000084750, H2-M3, Or10al2, Esp24, ENSMUSG00000095035,
Gm29992, Gm50097, Gm26109, Fgf1, Scgb3a2, ENSMUSG00000118074, Gm50289, ENSMUSG00000087957, Mc2r, Mir6356, Slc22a19, ENSMUSG00000080659, Gm50441, ENSMUSG00000118014, ENSMUSG00000118197, Gm38147, Qsox2, ENSMUSG00000083233, Ggta1, ENSMUSG00000086908, ENSMUSG00000081014, Or12e9, BB218582, Cds2, Gm11446,
Ptprtos, ENSMUSG00000087536, Pkig, Gm14258, AY702102, Gm43672, ENSMUSG00000092242, Gm25487, Gm18865, ENSMUSG00000080590, Gm37558, Gm16540, Crct1, H2ac19, ENSMUSG00000106587, Gm43387, ENSMUSG00000088016, Gm25681, Gm17954, ENSMUSG00000096196, ENSMUSG00000080506, ENSMUSG00000080330, Gm43678, ENSMUSG00000106632, Runx1t1,
Gm26084, Trmt10b, Alg2, Sec61b, Zfp352, Pramel17, Hcrtr1, Gm13043, Zfp981, Gm42910, Gm43130, Gm16110, Gm18038, Ablim2, Gm10441, Gm15949, C78283, Gm43234, ENSMUSG00000097877, Gm43855, Gm44574, Lrrc43, ENSMUSG00000104980, 2210417A02Rik, Gm52977,
Tas2r108, ENSMUSG00000107758, Snx10, Fkbp9, Gm44052, ENSMUSG00000107799, Kcmf1, 6820426E19Rik, Gm17216, Gm25539, Rfpl4, Zscan4e, Gm45593, Vmn1r89, Obox4-ps37, Obox4-ps9, Obox4-ps33, ENSMUSG00000092576, Zfp541, Gemin7, Zfp111, ENSMUSG00000065659, Zfp74, Gm32031, ENSMUSG00000096893,
Mir344c, ENSMUSG00000108828, Gm44739, Gm4971, Gm44724, Or52c1-ps1, ENSMUSG00000095000, ENSMUSG00000094572, Usp17lc, Or51ac3, ENSMUSG00000108481, 4930483O08Rik, Gm45671, ENSMUSG00000080366, Gm44693, Cfap97d2, Gm45411, ENSMUSG00000080434, Zfp353-ps, Pdlim3, Gm45705, ENSMUSG00000097409, ENSMUSG00000111061, Naalad2, Kcnj1,
Arhgef12, Pafah1b2, Gm33180, Gm37710, Gm47410, C78334, ENSMUSG00000095798, ENSMUSG00000098127, Mir106a, Mir19b-2, Mir92-2, Mir363, Mir20b, Mir18b, Vgll1, Arhgef6, Styx-ps, Tmsb15b2, Gm15232, Cspp1, Gm29273, Gm26273, Dst, Gm38049, Lipt1,
Gm28151, Gm28826, Gls, Gm28777, Cflar, Gm37760, ENSMUSG00000099719, Abi2, ENSMUSG00000104991, ENSMUSG00000073656, Ikzf2, Fam124b, ENSMUSG00000084468, Ugt1a7c, Ugt1a6b, Gm8004, Kdsr, ENSMUSG00000099574, AA986860, ENSMUSG00000099959, C230024C17Rik, Gm37095, Gm47023, Gm48271, Psap,
ENSMUSG00000093573, Gm46234, Midn, Gm47572, Tcp11l2, Gm47124, Cfap54, Gm29684, LOC118567817, Cnot2, Gm48827, Gm30539, Arhgef25, ENSMUSG00000098503, Gm12103, Bod1, Dock2, Slu7, Gm12162, Maml1, Uqcrq, ENSMUSG00000081340, Cox10, ENSMUSG00000087497, Ndel1,
Per1, Wrap53, Clec10a, Gm48818, Or1r1, Serpinf1, Gm12336, Gm45027, Supt6, Sdf2, Adap2, Tmem92, Cwc25, Fzd2, Axin2, Kctd2, Atp5pd, Sec14l1, ENSMUSG00000112271, Gm48764, Gm48792, ENSMUSG00000103287, Gm48638, Gm48524, ENSMUSG00000052376,
ENSMUSG00000113792, Gm4263, Gm17024, ENSMUSG00000088386, Gm27014, Clec14a, Nin, Trmt5, Gm39473, Rad51b, Zfyve26, Gm47184, Zfyve1, Acyp1, Zc2hc1c, Eif1ad11, Gm46998, ENSMUSG00000086689, Gm7119, Efcab11, Tdp1, Catsperb, Serpina4-ps1, ENSMUSG00000113535, ENSMUSG00000097451,
Gm48632, ENSMUSG00000091087, Akr1c14, Gm47507, Gm48492, Gm48621, Gm48829, Trim27, Gm11290, Btn2a2, H3c1, ENSMUSG00000100760, Gm48056, Fgd3, Omd, Gm34354, Gm3325, ENSMUSG00000098452, Gm49064, ENSMUSG00000113909, Gm46430, Gm48399, Arrdc3, ENSMUSG00000089827, Mef2c,
Cox7c, Snord138, Gm48579, ENSMUSG00000097932, Gm19108, Gm15288, Gm47426, Hspb3, Tcstv2c, Sntn, Zmiz1, Gm47920, Arf4, ENSMUSG00000090861, Dph3, Oxnad1, Gm8267, ENSMUSG00000115321, 4930431P03Rik, Psmc6, Tep1, Gm26782, Tox4, Rab2b, Gm30214,
Cma2, Mcpt1, ENSMUSG00000114908, ENSMUSG00000101797, Kctd9, Cdca2, ENSMUSG00000114396, Uggt2, Gm16835, Rap2a, Ccdc152, Gm49073, Gm20957, Cplane1, Gm49685, Gm6533, Gm5212, Fbxo43, 2310043O21Rik, Gm49439, ENSMUSG00000068226, Rpl3, ENSMUSG00000105167, Rangap1, Gm49488,
Gm49489, ENSMUSG00000098745, ENSMUSG00000115931, Tspo, ENSMUSG00000078847, Hoxc13, Or7a40, Ypel1, Gm37946, Zpld1, Rpl7a-ps4, Mir99ahg, Tmprss15, Psmb1, Zfp960, ENSMUSG00000094175, Traf7, Snord60, Rab26os, ENSMUSG00000118107, ENSMUSG00000117903, Hmga1, Gm49774, Snrpc, Pdxk-ps,
Cyp4f16, Prrc2a, Gm17705, Cenpq, Mmut, Kdm4b, 2410021H03Rik, ENSMUSG00000090168, Gm31328, Gm50021, Strn, Ttc39c, Slc25a46, ENSMUSG00000092124, Polr2d, Gm26533, Wdr36, ENSMUSG00000096804, Apc, Gm50145, Pcdhga2, Kctd16, Spink1, Ccdc112, Fam170a,
ENSMUSG00000118177, Poli, ENSMUSG00000117759, Gm50193, Gm47273, Syt12, Gpr137, Bad, Tmem109, Trpm3, C330002G04Rik, Pank1, Tnks2, Avpi1, Gm50334, Gm50358, ENSMUSG00000025783, ENSMUSG00000083373, Nup188, Dolk, Stom, Qtman, Zeb2, ENSMUSG00000098367, ENSMUSG00000099117,
Gm13498, Rif1, Prpf40a, Baz2b, Gm37964, Gm13739, Neurod1, Or5ak24, Or8k32, ENSMUSG00000081762, Or5w17, Or4c119, Or4a70, Dgkz, Api5, Lrrc4c, Eif3m, Gm11060, ENSMUSG00000108891, Or4f17, Gm13981, Trp53bp1, Terb2, Patl2, Duoxa2,
Shf, Sema6d, Gm14011, Gm25703, Stk35, Banf2, Snord17, Gm14114, Gm27343, Eif2s2, Rbm39, Chd6, Gm29229, Elmo2, Eya2, Gm14325, Mtg2, 4930555M17Rik, ENSMUSG00000097790, Gm25863, Gm29137, Gm37659, Gm37965, Gm7733, Ccna2,
Adad1, ENSMUSG00000105297, Gm37268, Nhlrc3, Proser1, Miso1, 4931440P22Rik, Serpini2, 4921511C10Rik, 1700113A16Rik, Gm42464, H2ac18, Gm20634, H4c14, Gm12440, Gm43243, Gm43065, St7l, Capza1, Gstm4, Slc25a24, Gm19391, 1700061I17Rik, Gm43731, Rpl7a-ps7,
Gm22322, ENSMUSG00000083610, Gm43428, Gm25080, Zzz3, Cryz, Tyw3, Tnni3k, ENSMUSG00000086071, Pnisr, ENSMUSG00000085522, Gm12566, Baat, Lpar1, Mup6, Zfp37, Msantd5f6, Pramel32, Junos, Patj, I0C0044D17Rik, Atg4c, Prkaa2, ENSMUSG00000086249, ENSMUSG00000028700,
ENSMUSG00000082063, ENSMUSG00000096280, Eya3, Hspg2, 4930455G09Rik, Gm13081, Zfp990, Gm13156, Rere, Acot7, ENSMUSG00000104656, Cdk14, Magi2, ENSMUSG00000107211, Rab28, Gm7854, Gm20700, Gm43179, Rbpj, Gm42482, ENSMUSG00000106706, Phox2b, Tmem33, Gm40314, Gm43057,
Ugt2b38, Paqr3, ENSMUSG00000089809, Gm16019, Pheta1, ENSMUSG00000104719, Gm38102, Mphosph9, Mtrfr, 4933438B17Rik, Zkscan1, Zscan21, Pdx1, Gm42557, ENSMUSG00000107262, ENSMUSG00000106738, Gm20685, Dlx6os2, Tspan12, Gm30270, ENSMUSG00000081196, ENSMUSG00000081991, Gm23010, Gm43871, Fkbp14,
Abcg2, Gm44072, Igkv13-82, Gm43583, Gm1070, Gm44433, Pcgf1, A430078I02Rik, Cnbp, ENSMUSG00000107798, Kbtbd12, 4930512J16Rik, Vmn1r47, Lrig1, Gm44199, Mbd4, Ift122, Tigar, Bcl2l14, Eif4a3l1, Wbp11, ENSMUSG00000107443, ENSMUSG00000108085, Gm15720, ENSMUSG00000095288,
Gm43908, Gm20553, Leng8, D030047H15Rik, Zfp524, Fiz1, Gm44973, Zscan4b, Zscan4-ps2, Obox4-ps31, Rpl7a-ps8, ENSMUSG00000108567, Fcgbp, Zfp382, Syt3, Tsg101, Gm2788, Dbx1, Gm20074, ENSMUSG00000096076, ENSMUSG00000095292, Gm7627, Gm49493, Uvrag, Gm45185,
Snord15b, Stim1, Ctr9, Syt17, Ubfd1, Ears2, ENSMUSG00000108608, Gm18258, Rnh1, Ap2a2, ENSMUSG00000083218, ENSMUSG00000098476, ENSMUSG00000110015, Gm45458, Ccdc110, Snx25, Cfap97, Gm45693, Gm45324, Apela, Gm45886, Zfp869, Armc6, Sugp2, Zfp882,
Gm17072, N4bp1, ENSMUSG00000098434, Rpgrip1l, Fto, Nudt21, Cnot1, 4930513N10Rik, Cenpt, Gm20681, 6030466F02Rik, Maml2, Chordc1, Gm21915, Mir100hg, ENSMUSG00000111462, Gm29961, Gm47161, Pml, Mir5626, Sltm, ENSMUSG00000096160, Gsta5, Filip1, Gm37484,
Gm9541, Plscr2, Gm50488, Faiml, Dbr1, Aste1, Nek11, Dhx30, Ccdc12, Gm42470, Clasp2, Mcts1, ENSMUSG00000080383, Adgrg4, Gm5939, Zc3h12b, Gm9060, Tlr13, Gm14833, Apool, Gm14929, ENSMUSG00000080419, Gm15058, A230072E10Rik, Mid1,
Gm37329, ENSMUSG00000102331, ENSMUSG00000093970, Gm29520, Gm15818, Cops5, ENSMUSG00000102356, Lactb2, Xkr9, ENSMUSG00000089358, ENSMUSG00000054493, Gm10566, Gm37138, Gm28095, Gm38342, Eloc, ENSMUSG00000100398, Pi15, ENSMUSG00000100554, Crisp4, Gm28344, ENSMUSG00000089914, Gm24723, Gm20954, Gm29216,
ENSMUSG00000099392, Gm20172, ENSMUSG00000096866, Gm37331, Gm37628, Gm37602, Spata31e2, ENSMUSG00000064433, Alyreffm3, Gm9458, ENSMUSG00000100910, ENSMUSG00000100592, Alyreffm2, Gm19680, Gm37911, Gm37724, Bend6, Gm28631, Gm37335, Fer1l5, Ankrd39, ENSMUSG00000077939, Vwa3b, Tsga10, Txndc9,
ENSMUSG00000097083, ENSMUSG00000102676, Gm29610, ENSMUSG00000099576, Lrtm3, Gm3489, Col3a1, ENSMUSG00000105211, ENSMUSG00000096047, Dnah7c, Gm37393, Gm38090, Gm37196, ENSMUSG00000088017, Gm8357, Gm8384, Gm3940, Gm37863, Gtf3c3, Gm37370, Coq10b, Mob4, ENSMUSG00000061863, Gm22371, Flacc1,
ENSMUSG00000100236, Casp8, Trak2, ENSMUSG00000099752, Gm25502, Cdk15, 9530026F06Rik, ENSMUSG00000089546, Gm37205, Zdbf2, ENSMUSG00000094214, Klf7, ENSMUSG00000100437, Rpl31-ps24, Gm28728, Gm15789, Lancl1, Gm15669, Gm37957, Gm28112, ENSMUSG00000089345, Gm23879, Gm8870, Abca12, ENSMUSG00000099707,
Xrcc5, Tns1, Ttll4, Gm50472, Gm5257, Gm38265, Mogat1, ENSMUSG00000099364, ENSMUSG00000100562, ENSMUSG00000101483, ENSMUSG00000102721, ENSMUSG00000087008, Rhbdd1, ENSMUSG00000104493, Col4a4, Col4a3, Pid1, Htr2b, Gm21972, ENSMUSG00000091806, Cops7b, Gm37022, Dis3l2, Gm38010, Gm6136,
Sag, Ugt1a6a, Gm15368, Trpm8, Arl4c, Sh3bp4, Gm28723, ENSMUSG00000101997, Col6a3, Ift54, Or6b2, Or6b2b, Stk25, Pdcd1, Gm23389, Gm37140, B230216N24Rik, Gm18969, ENSMUSG00000100349, Gm29141, Gm37789, Cdh20, Relch, Pign, ENSMUSG00000100247,
Vps4b, Serpinb10, Gm15389, Gm28282, Gm29088, ENSMUSG00000100020, Gm28189, ENSMUSG00000092948, Gm28361, Gm28362, Gm28360, ENSMUSG00000100886, Gm28168, Gm28358, Gm29104, Gm29657, Gm37745, ENSMUSG00000101224, Dbi, 3110009E18Rik, Celrr, Insig2, Gm37174, Gm37221, Gm38301,
Tmem163, Lct, Gm29598, ENSMUSG00000094122, Gm37064, Gm37278, Gm28857, ENSMUSG00000086706, Rassf5, Gm37954, Ctse, Ppp1r15b, Gm26616, ENSMUSG00000116158, Prelp, Gm18970, ENSMUSG00000096676, Kdm5b, Gm37677, Elf3, ENSMUSG00000101413, ENSMUSG00000104509, ENSMUSG00000103953, Nr5a2, ENSMUSG00000102277,
Gm37534, Gm28501, Gm43544, Gm34816, Cfhr4, Gm37777, ENSMUSG00000095238, ENSMUSG00000089418, B3galt2, ENSMUSG00000089640, Rgs1, ENSMUSG00000101661, Gm22966, Gm23535, Gm37764, Gm20631, ENSMUSG00000097426, Gm47985, Gm47996, Ivns1abp, ENSMUSG00000100954, Gm15479, Ncf2, Gm28791, ENSMUSG00000079138,
Lhx4, Gm38043, Gm37802, ENSMUSG00000102960, Cryzl2, Gm38256, ENSMUSG00000089536, Mir1843b, ENSMUSG00000073528, 4930523C07Rik, Cacybp, 4933417C20Rik, Gm38302, ENSMUSG00000103432, Gm37328, Gm38329, Gm19057, Gm37638, Gm37049, Kifap3, Slc19a2, Gm32391, ENSMUSG00000089291, Gm18407, ENSMUSG00000094394,
Gm7626, ENSMUSG00000084093, Rgs5, Sh2d1b1, Fcrlb, Cfap126, ENSMUSG00000079137, Gm37450, Slamf6, Vangl2, ENSMUSG00000102430, Or10j27, Or10j3, Or6k3, Or10z1, Grem2, Gm36307, Wdr64, Gm26104, Gm15423, Gm38146, Gm37463, Sccpdh, Gm36933, Gm38359,
Enah, Gm37218, Tlr5, Disp1, Gm23349, Gm37491, Gm26169, Gm19058, Gm43496, Gm37929, Kctd3, ENSMUSG00000103669, ENSMUSG00000095504, Rd3, Gm10516, Gm37055, ENSMUSG00000100872, Gm38022, Mir205, ENSMUSG00000103597, ENSMUSG00000084631, Cr2, ENSMUSG00000093823, Gm8155, Gm21781,
ENSMUSG00000112179, ENSMUSG00000111902, Gm10945, Pcmt1, Lats1, Gm30906, Gm48282, Gm44555, Gm15568, Adgb, Fbxo30, ENSMUSG00000097007, Gm22546, Gm25139, Aig1, Gm24343, Gm48844, Gm8355, Gm20655, Abracl, Nhsl1, Tnfaip3, Gm33056, Gm48563, Bclaf1,
ENSMUSG00000069713, Gm48651, Gm5420, Gm26528, Tbpl1, Taar4, Taar5, Taar6, Gm15271, Gm47830, Gm47924, ENSMUSG00000112803, ENSMUSG00000112804, Gm48083, ENSMUSG00000089050, Gm20300, Gm48334, ENSMUSG00000094008, Hddc2, Gm48865, Gm47693, Gm47704, ENSMUSG00000112409, Nkain2, Zup1,
Calhm5, Tspyl1, Tspyl4, ENSMUSG00000046463, Marcks, ENSMUSG00000110799, ENSMUSG00000097742, 4930591E09Rik, Gm48173, Gm48197, Rfpl4b, ENSMUSG00000111355, Slc60a2a, Wasf1, Cdc40, ENSMUSG00000111576, Fig4, Ak9, Armc2, Ostm1, ENSMUSG00000086434, ENSMUSG00000111171, Bend3, F930017D23Rik, D030045P18Rik,
Gm47562, ENSMUSG00000111719, Gm47332, Gm47017, Gm48332, Gm18120, ENSMUSG00000084635, Dcbld1, ENSMUSG00000088322, Gm47644, Gm47739, ENSMUSG00000112332, Gm47915, Gm24285, LOC100504180, Duxf3, Duxf4, Gcc2, Anapc16, Ascc1, Unc5b, Gm20625, Gm47595, Tspan15, Hnrnph3,
Pbld2, Gm26789, 4930407I19Rik, ENSMUSG00000112267, Gm47531, Gm29774, Arid5b, Cabcoco1, Gm33035, Ank3, Gm20609, ENSMUSG00000112608, Gm47028, ENSMUSG00000112414, A330049N07Rik, Gm15398, Ggt5, Mif, 2610028H24Rik, ENSMUSG00000112773, ENSMUSG00000099247, Gm5951, Hacl2, Or7a39, Or7a42,
Or7a37, Or7a35, Or7a41, Cimap1d, Grin3b, Sbno2, Stk11, Dazap1, Apc2, Ap3d1, Sf3a2, Plekhj1, Apba3, Mrpl54, Fzr1, BC025920, Gm46194, AU041133, Gm8188, Txnrd1, Gm38560, ENSMUSG00000112084, Aldh1l2, Gm37908, Gm47253,
ENSMUSG00000111487, Polr3b, ENSMUSG00000097309, Rfx4, Cry1, ENSMUSG00000112613, Timp3, Slc5a8, ENSMUSG00000093967, Gm47589, Gm47592, Gm24119, ENSMUSG00000110847, Gm31592, Rmst, ENSMUSG00000110794, Gm15963, ENSMUSG00000087798, Gm4792, ENSMUSG00000089146, Gm47669, Gm48521, ENSMUSG00000080347, Epyc, ENSMUSG00000079183,
Gm37631, Poc1b, Gm47579, Gm19233, Gm47033, Lrriq1, Gm47220, Ppfia2, Gm19007, Otogl, Syt1, Gm47337, Gm47339, Glipr1l2, Kcnc2, Gm47492, Gm47534, ENSMUSG00000111883, Tbc1d15, Gm49344, Gm48403, ENSMUSG00000112029, ENSMUSG00000112683, Gm47480, Cand1,
Gm47024, Gm47026, Gm48118, Gm37505, ENSMUSG00000112846, Atp23, Nabp2, Or6c201, Or6c207, Or6c211, Or6c6c, Or6c69b, Or6c69c, Or9k2, Gm48514, Gm23793, Sfi1, Gm12735, Drg1, Gm11948, ENSMUSG00000099081, ENSMUSG00000098265, ENSMUSG00000098948, Gm11955, Tbc1d10a,
Gm11960, Ascc2, Zmat5, Uqcr10, Ewsr1, Rhbdd3, ENSMUSG00000118486, Gm11401, Ppia, ENSMUSG00000065686, Gm11976, Gm11990, Upp1, Gm24036, Gm12001, ENSMUSG00000086584, Cobl, Gm12006, Gm12016, Gm12021, ENSMUSG00000084259, Vps54, Tmem17, Gm12053, ENSMUSG00000085803,
Gm12055, Papolg, ENSMUSG00000084769, Gm12665, Gm24255, Fancl, Gm12081, Gm12082, Ppp4r3b, Gm29237, ENSMUSG00000087474, Gm12105, Gm17332, Stc2, Snrnp25, ENSMUSG00000099902, Gm12118, Kcnip1, Spdl1, ENSMUSG00000093184, ENSMUSG00000080749, Mir146, ENSMUSG00000076031, ENSMUSG00000081251, Med7,
Gm12183, ENSMUSG00000084153, Tgtp2, Zfp62, Mgat1, Or2y1d, Or2y13, Or2y10, ENSMUSG00000083061, Or1ad6, Gm12661, Or1x6, Vdac1, ENSMUSG00000081749, Gria1, ENSMUSG00000086933, Faxdc2, Zfp692, Zfp672, Gm12251, Or2av9, 2810021J22Rik, Trim17, H2ac25, H2bc26,
ENSMUSG00000106175, Zfp867, Or2aa1, Srebf1, Dhrs7b, Tmem11, ENSMUSG00000082032, Gm12276, Gm12281, Zfp287, Gm12294, ENSMUSG00000076394, Mir744, Zkscan6, Myh4, ENSMUSG00000085348, Gm12304, Pfas, Borcs6, Gm23194, Gm22442, Fxr2, Gm12309, ENSMUSG00000084708, Polr2a,
Zbtb4, Tmem256, Eif5a, Slc16a11, Pimreg, Med31, 4930563E22Rik, Gm12712, Or1e19, Or1e22, Or1e30, Or1e17, Or3a1, ENSMUSG00000077493, Gm22771, Timm22, Cpd, Efcab5, Taok1, Myo18a, Sebox, Ift20, Tnfaip1, Rab11fip4os2, Atad5,
Psmd11, ENSMUSG00000109297, ENSMUSG00000111713, Slfn4, Hnf1b, Ddx52, Synrg, Dusp14, Gm11437, ENSMUSG00000065011, Bcas3, ENSMUSG00000087779, ENSMUSG00000088184, ENSMUSG00000098943, ENSMUSG00000105025, Or4d2b, Srsf1, Gm23507, Scpep1os, Gm11496, Cox11, 4930405D11Rik, Gm25113, Ankrd40cl, Ankrd40,
Gm11522, ENSMUSG00000085578, 4833417C18Rik, Atp5mc1, Hoxb3os, Gm11537, Sp2, Mir7235, ENSMUSG00000084936, Arl5c, ENSMUSG00000098827, Gsdma, Csf3, Med24, Rara, ENSMUSG00000077285, Top2a, Gm11940, Krtap3-2, Krtap1-5, Krtap2-20, Krtap9-21, ENSMUSG00000086688, ENSMUSG00000089049, Cavin1,
Psmc3ip, Rdm1, ENSMUSG00000065767, ENSMUSG00000084200, Gpatch8, Gm22683, Eftud2, Hexim2, Lrrc37, Kansl1, Gm11661, Gm22000, LOC115487808, ENSMUSG00000083465, Map3k3, Ccdc47, Cep95, Ddx5, ENSMUSG00000081103, C330019F10Rik, ENSMUSG00000087393, Ush1g, Mir3968, Mif4gd, Grb2,
Tmem94, Acox1, Ten1, Snhg16, Mfsd11, ENSMUSG00000093083, ENSMUSG00000083705, Tmc8, Gm11724, Tha1, Dnah17, C1qtnf1, Endov, A930037H05Rik, ENSMUSG00000043993, ENSMUSG00000085501, Ppp1r27, Gm45925, Asxl2, 1110002L01Rik, ENSMUSG00000118499, ENSMUSG00000077830, ENSMUSG00000088207, Gm48599, Gm48075,
Slc7a15, Laptm4a, Ttc32, Gm38407, Gm4803, Gm4804, Gm48607, Gm48606, Gm22303, Pdia6, ENSMUSG00000114024, Gm48290, Gm49331, ENSMUSG00000113956, ENSMUSG00000112994, ENSMUSG00000116815, Gm48643, Gm47701, ENSMUSG00000094002, ENSMUSG00000113616, Eipr1, C630031E19Rik, ENSMUSG00000112665, ENSMUSG00000092653, Gm48264,
Tspan13, ENSMUSG00000105215, Gm48617, Gm47859, Gm47368, ENSMUSG00000093214, Gm48542, Gm34304, ENSMUSG00000112926, G2e3, Heatr5a, Dtd2, Gpr33, ENSMUSG00000112063, Nubpl, Arhgap5, ENSMUSG00000114047, Mettl28, Srp54a, ENSMUSG00000112315, 4921518K17Rik, Sstr1, Pnn, Gm48263, Gm32936

Transcription factor: Dux (double homeobox)
